Malignant mesothelioma
Homo sapiens, miEAA, MNDR precursor

microRNAs (19):
hsa-let-7b hsa-let-7e hsa-mir-1228 hsa-mir-126 hsa-mir-144 hsa-mir-195 hsa-mir-30b hsa-mir-32 hsa-mir-340 hsa-mir-345 hsa-mir-34a hsa-mir-423 hsa-mir-483 hsa-mir-582 hsa-mir-584 hsa-mir-595 hsa-mir-615 hsa-mir-7-1 hsa-mir-885
